# dilated lateral semicircular canal

Organism: Mus musculus
Source: Mouse Genome Informatics, Mammalian Phenotype annotations of single-gene genotypes

stretched or widened aperture of the luminal space of the lateral semicircular canal

Genes whose perturbation gives this phenotype (1):
- Foxi1 (forkhead box I1): Foxi1<tm1Sven>/Foxi1<tm1Sven> PMID:12642503

Identifier: MP:0006015
Synonyms: dilated horizontal semicircular canal; dilated horizontal semicircular canals; dilated lateral semicircular canals; horizontal semicircular canal dilation; lateral semicircular canal dilation
Parent terms: is a abnormal lateral semicircular canal morphology
